# Carcinoma renal cell

Organism: Homo sapiens
Source: miEAA, MNDR precursor

microRNAs (393):
hsa-let-7a-1, hsa-let-7a-2, hsa-let-7a-3, hsa-let-7b, hsa-let-7c, hsa-let-7d, hsa-let-7e, hsa-let-7f-1, hsa-let-7f-2, hsa-let-7g, hsa-let-7i, hsa-mir-101-1, hsa-mir-101-2, hsa-mir-106b, hsa-mir-10a, hsa-mir-10b, hsa-mir-1179, hsa-mir-1180, hsa-mir-1181, hsa-mir-1183, hsa-mir-1202, hsa-mir-1207, hsa-mir-122, hsa-mir-1224, hsa-mir-1227,
hsa-mir-1228, hsa-mir-1229, hsa-mir-1231, hsa-mir-1234, hsa-mir-124-1, hsa-mir-124-2, hsa-mir-124-3, hsa-mir-1245a, hsa-mir-1245b, hsa-mir-1246, hsa-mir-1249, hsa-mir-1256, hsa-mir-126, hsa-mir-1260a, hsa-mir-1266, hsa-mir-127, hsa-mir-1271, hsa-mir-1273c, hsa-mir-1275, hsa-mir-1285-1, hsa-mir-1285-2, hsa-mir-1286, hsa-mir-1287, hsa-mir-1291, hsa-mir-1293,
hsa-mir-1296, hsa-mir-1297, hsa-mir-1299, hsa-mir-1301, hsa-mir-1303, hsa-mir-1305, hsa-mir-130a, hsa-mir-130b, hsa-mir-132, hsa-mir-1322, hsa-mir-135a-1, hsa-mir-135a-2, hsa-mir-135b, hsa-mir-138-1, hsa-mir-138-2, hsa-mir-139, hsa-mir-140, hsa-mir-141, hsa-mir-142, hsa-mir-143, hsa-mir-145, hsa-mir-1469, hsa-mir-146a, hsa-mir-1471, hsa-mir-147a,
hsa-mir-147b, hsa-mir-148b, hsa-mir-149, hsa-mir-151a, hsa-mir-151b, hsa-mir-152, hsa-mir-154, hsa-mir-155, hsa-mir-15b, hsa-mir-16-1, hsa-mir-16-2, hsa-mir-17, hsa-mir-181c, hsa-mir-181d, hsa-mir-1827, hsa-mir-184, hsa-mir-186, hsa-mir-187, hsa-mir-188, hsa-mir-18a, hsa-mir-18b, hsa-mir-1909, hsa-mir-190a, hsa-mir-190b, hsa-mir-191,
hsa-mir-1915, hsa-mir-192, hsa-mir-193a, hsa-mir-193b, hsa-mir-195, hsa-mir-196a-1, hsa-mir-196b, hsa-mir-197, hsa-mir-198, hsa-mir-199a-1, hsa-mir-199b, hsa-mir-19a, hsa-mir-19b-1, hsa-mir-200a, hsa-mir-200b, hsa-mir-200c, hsa-mir-202, hsa-mir-204, hsa-mir-205, hsa-mir-206, hsa-mir-208a, hsa-mir-208b, hsa-mir-20a, hsa-mir-20b, hsa-mir-21,
hsa-mir-210, hsa-mir-211, hsa-mir-2110, hsa-mir-215, hsa-mir-216b, hsa-mir-218-1, hsa-mir-218-2, hsa-mir-22, hsa-mir-221, hsa-mir-222, hsa-mir-223, hsa-mir-224, hsa-mir-2355, hsa-mir-23a, hsa-mir-23b, hsa-mir-25, hsa-mir-26a-1, hsa-mir-26a-2, hsa-mir-26b, hsa-mir-27a, hsa-mir-27b, hsa-mir-2861, hsa-mir-296, hsa-mir-297, hsa-mir-298,
hsa-mir-299, hsa-mir-29a, hsa-mir-29c, hsa-mir-300, hsa-mir-301a, hsa-mir-301b, hsa-mir-302a, hsa-mir-302d, hsa-mir-302e, hsa-mir-302f, hsa-mir-30b, hsa-mir-30c-1, hsa-mir-30c-2, hsa-mir-30d, hsa-mir-30e, hsa-mir-31, hsa-mir-3148, hsa-mir-3151, hsa-mir-3163, hsa-mir-3186, hsa-mir-3196, hsa-mir-32, hsa-mir-320e, hsa-mir-323a, hsa-mir-323b,
hsa-mir-324, hsa-mir-325, hsa-mir-328, hsa-mir-330, hsa-mir-331, hsa-mir-337, hsa-mir-338, hsa-mir-339, hsa-mir-33a, hsa-mir-33b, hsa-mir-340, hsa-mir-342, hsa-mir-345, hsa-mir-34a, hsa-mir-34b, hsa-mir-34c, hsa-mir-361, hsa-mir-365a, hsa-mir-365b, hsa-mir-369, hsa-mir-370, hsa-mir-371a, hsa-mir-373, hsa-mir-374a, hsa-mir-374b,
hsa-mir-376b, hsa-mir-376c, hsa-mir-377, hsa-mir-378a, hsa-mir-378b, hsa-mir-378c, hsa-mir-378d-1, hsa-mir-378d-2, hsa-mir-378e, hsa-mir-378f, hsa-mir-378g, hsa-mir-378h, hsa-mir-378i, hsa-mir-379, hsa-mir-382, hsa-mir-383, hsa-mir-3940, hsa-mir-409, hsa-mir-410, hsa-mir-421, hsa-mir-422a, hsa-mir-423, hsa-mir-424, hsa-mir-425, hsa-mir-4257,
hsa-mir-429, hsa-mir-4306, hsa-mir-431, hsa-mir-432, hsa-mir-433, hsa-mir-448, hsa-mir-449a, hsa-mir-449b, hsa-mir-449c, hsa-mir-450b, hsa-mir-451b, hsa-mir-452, hsa-mir-454, hsa-mir-455, hsa-mir-483, hsa-mir-485, hsa-mir-487a, hsa-mir-487b, hsa-mir-489, hsa-mir-490, hsa-mir-491, hsa-mir-492, hsa-mir-493, hsa-mir-494, hsa-mir-498,
hsa-mir-499a, hsa-mir-499b, hsa-mir-500a, hsa-mir-500b, hsa-mir-501, hsa-mir-502, hsa-mir-503, hsa-mir-504, hsa-mir-505, hsa-mir-506, hsa-mir-507, hsa-mir-510, hsa-mir-511, hsa-mir-513b, hsa-mir-513c, hsa-mir-517a, hsa-mir-517c, hsa-mir-518b, hsa-mir-518c, hsa-mir-518e, hsa-mir-518f, hsa-mir-519b, hsa-mir-519c, hsa-mir-519d, hsa-mir-519e,
hsa-mir-520a, hsa-mir-520b, hsa-mir-520c, hsa-mir-520d, hsa-mir-520e, hsa-mir-520f, hsa-mir-520g, hsa-mir-520h, hsa-mir-522, hsa-mir-523, hsa-mir-524, hsa-mir-525, hsa-mir-526b, hsa-mir-527, hsa-mir-532, hsa-mir-539, hsa-mir-542, hsa-mir-544a, hsa-mir-544b, hsa-mir-545, hsa-mir-548b, hsa-mir-548c, hsa-mir-551a, hsa-mir-552, hsa-mir-557,
hsa-mir-561, hsa-mir-564, hsa-mir-567, hsa-mir-569, hsa-mir-570, hsa-mir-571, hsa-mir-574, hsa-mir-575, hsa-mir-582, hsa-mir-583, hsa-mir-584, hsa-mir-589, hsa-mir-590, hsa-mir-591, hsa-mir-593, hsa-mir-595, hsa-mir-596, hsa-mir-598, hsa-mir-600, hsa-mir-601, hsa-mir-603, hsa-mir-605, hsa-mir-608, hsa-mir-610, hsa-mir-611,
hsa-mir-612, hsa-mir-614, hsa-mir-615, hsa-mir-616, hsa-mir-617, hsa-mir-619, hsa-mir-621, hsa-mir-622, hsa-mir-624, hsa-mir-625, hsa-mir-627, hsa-mir-628, hsa-mir-629, hsa-mir-630, hsa-mir-632, hsa-mir-633, hsa-mir-635, hsa-mir-636, hsa-mir-637, hsa-mir-638, hsa-mir-640, hsa-mir-641, hsa-mir-642a, hsa-mir-642b, hsa-mir-647,
hsa-mir-648, hsa-mir-650, hsa-mir-652, hsa-mir-654, hsa-mir-655, hsa-mir-657, hsa-mir-658, hsa-mir-659, hsa-mir-660, hsa-mir-661, hsa-mir-662, hsa-mir-663b, hsa-mir-668, hsa-mir-671, hsa-mir-675, hsa-mir-7-1, hsa-mir-708, hsa-mir-711, hsa-mir-718, hsa-mir-744, hsa-mir-758, hsa-mir-760, hsa-mir-765, hsa-mir-766, hsa-mir-767,
hsa-mir-769, hsa-mir-873, hsa-mir-874, hsa-mir-885, hsa-mir-9-1, hsa-mir-9-2, hsa-mir-9-3, hsa-mir-922, hsa-mir-92a-1, hsa-mir-92b, hsa-mir-93, hsa-mir-933, hsa-mir-938, hsa-mir-942, hsa-mir-95, hsa-mir-98, hsa-mir-99a, hsa-mir-99b
